GO term: astral microtubule organization
Species: Homo sapiens
Database: Gene Ontology annotations
Description: A process that is carried out at the cellular level which results in the assembly, arrangement of constituent parts, or disassembly of astral microtubules, any of the spindle microtubules that radiate in all directions from the spindle poles.
Identifier: GO:0030953
Synonyms: astral microtubule organisation
Parent terms: is a spindle organization; is a cytoplasmic microtubule organization
Child terms with annotated genes: astral microtubule nucleation (1)
Aspect: biological process
Evidence codes: IBA biological aspect of ancestor; IDA direct assay; IMP mutant phenotype

Genes annotated directly (14):
- CLASP1 (cytoplasmic linker associated protein 1): involved in, IMP PMID:23783028
- DLG1 (discs large MAGUK scaffold protein 1): involved in, IMP (occurs in T cell) PMID:20551903
- EZR (ezrin): involved in, IMP (occurs in T cell) PMID:20551903
- KPNB1 (karyopherin subunit beta 1): involved in, IMP PMID:23783028
- LIMK2 (LIM domain kinase 2): involved in, IDA PMID:22328514
- MISP (mitotic spindle positioning): involved in, IMP PMID:23509069
- NUMA1 (nuclear mitotic apparatus protein 1): involved in, IDA PMID:12445386; IMP PMID:12445386
- PDE4DIP (phosphodiesterase 4D interacting protein): involved in, IMP PMID:29162697
- PLK1 (polo like kinase 1): involved in, IDA PMID:23509069
- RAB11A (RAB11A, member RAS oncogene family): involved in, IMP PMID:24561039
- TACC1 (transforming acidic coiled-coil containing protein 1): involved in, IBA
- TACC2 (transforming acidic coiled-coil containing protein 2): involved in, IBA
- TACC3 (transforming acidic coiled-coil containing protein 3): involved in, IBA
- TPPP (tubulin polymerization promoting protein): involved in, IDA PMID:22328514

Further genes annotated to more specific terms (1):
- CPAP (centrosome assembly and centriole elongation protein)
